Organism: Homo sapiens
Source: ChEA3 tissue library, breast
Content: genes co-expressed with the factor in samples of this tissue

Co-expressed genes (300):
GJB5, SERPINB5, RNASE7, SOX15, BNC1, GPR87, KRT17, DUSP7, KRT5, FERMT1, KRT6A, COL4A6, ANXA8, EFNB1, PNLIPRP3, SERPINB8, TNS4, LAMB3, SLC2A9, NDFIP2, HNRNPA1P33, ITGB4, RAET1G, IL20RB, PLEK2,
SLC6A15, ANXA8L1, MMP28, THSD1, COL17A1, S100A2, TGFA, TP63, NLRP3P1, MPZL2, CSTA, PPP1R14C, SLC16A1, PERP, F3, NSG1, AREG, LIMA1, C1orf74, RAB38, NIPAL4, RTTN, HOXA1, SDC1, SFN,
CTSC, CDH3, IRF6, LAMC2, ARHGEF4, ADGRF4, LAMA3, HTR7, FLRT3, RGS20, CD109, ITGA6, CALML3, RAB7B, HAS3, EOGT, MICAL2, DSG3, DSC3, GM2A, P3H2, ELOVL4, C1orf116, SLC20A1, DSE,
FAT2, C22orf23, NIPAL1, MYO1E, DGKA, CCNA1, TRIM29, IGFL3, LUZP1, HEPHL1, SLC31A2, PLA2G4A, KRT14, KLF5, CLCA2, LAD1, CLTB, CARD18, TMBIM1, TM7SF3, HES2, CDH13, NTF4, EXT2, IRX4,
TGM1, TLCD3A, ADTRP, HSPA4L, MOB3B, SLC6A11, WNT7A, NECTIN1, KCTD11, SPRR1B, GJB3, PLCH2, ATP10D, LPCAT2, TNFRSF10A, SLC27A6, COL7A1, MSMO1, DUOX1, PKP2, TENM2, GALNT18, CTSV, KDSR, GNA15,
SLC35F3, LPAR3, ARSI, SH2D5, CPA4, KRT16, TSLP, PRNP, STK17A, CNTN3, TMEM117, SLC22A15, ITGB6, CCDC8, S100A14, GSTP1, RNF145, ITGA3, SACK1G, TMEM154, ADGRA3, SLC20A2, RTKN, AMOTL1, FST,
CERS3, TINAGL1, SOWAHC, MICALL1, PYGL, GJB2, MARVELD1, CAB39, TUBB6, IVL, KRT6B, DCBLD1, FBXO39, BLCAP, B3GNT5, RASSF6, CLSTN1, SDCBP2, GNAL, GALNT3, IL1RAP, EPGN, RPS6KA1, CAMSAP2, SUGCT,
PORCN, TLL1, MYL7, SNAI2, GPR153, HMGCR, TMEM256-PLSCR3, LRAT, PI4K2A, EFNB2, SPINK6, MMP10, RRAS2, SERPINB13, TNFRSF10D, PARD6G, FGFBP1, ANXA3, LIMK2, PTPRZ1, EXOC6B, TBC1D2, PITPNM3, ADAM21, PTGFRN,
UCN2, IFNE, SH3TC1, PKP1, PTK2B, WNT9A, FMNL2, PGLYRP3, FAS, TRNP1, NRG1, CASP1, CLCA4, BICD2, CYP27B1, CDHR1, ENTPD3, CLMB, FSTL3, TNFAIP1, ENTPD7, CWH43, GJB4, PAK6, LGALS7,
KRT75, AJUBA, ITGA2, BMAL1, EMB, BMP1, SCPEP1, ARRDC4, TSPAN1, SLC39A10, SLC35D1, GSDME, MYO1B, IFNWP19, IL36R, TMEM79, VPS4B, AVPI1, ALS2CL, PTHLH, CBR1, CAST, AHNAK2, MCC, ATP1B3,
FASTKD1, TUBA4A, TPST1, FOLR3, TIGAR, CAV1, SERINC2, KCTD1, RAET1E, SLC2A1, UBA6, PTPN13, PGAP4, PANX1, HMGB3P8, CES2, FBLIM1, JAG1, IL1A, SHC1, RNF217, PPP4R1, DKK3, LRRC8A, GLS,
ATOSB, IFFO2, GALNT2, AMIGO2, LCE3E, PTGS2, TSLIG3A, PHLDB2, TXNDC17, ETHE1, IFNK, MRGPRX4, CARD10, DLK2, FAT1, S100A10, CAPNS2, VSNL1, JAG2, NDEL1, DMKN, TMX3, LAMA1, HBEGF, PROCR

Transcription factor: ZBED2 (zinc finger BED-type containing 2)
